Organism: Homo sapiens
Source: DSigDB
Evidence: ChEMBL activity

Targets (3):
- PPARG (peroxisome proliferator activated receptor gamma): EC50 8100.0 nM
- BAZ2B (bromodomain adjacent to zinc finger domain 2B): Potency 79432.8 nM
- NCOA2 (nuclear receptor coactivator 2): EC50 8100.0 nM

Compound: 5-Phenyl-1,3,4-oxadiazole-2-thiol
